# constitutive protein ectodomain proteolysis (GO:0051089)

Organism: Homo sapiens
Source: miEAA, GO Annotations indirect mature

microRNAs (11):
- hsa-miR-449a
- hsa-miR-32-5p
- hsa-miR-103a-3p
- hsa-miR-122-5p
- hsa-miR-155-5p
- hsa-miR-448
- hsa-miR-92b-3p
- hsa-miR-92a-3p
- hsa-miR-451a
- hsa-miR-484
- hsa-miR-655-3p
